Organism: Canis lupus familiaris
Source: Gene Ontology annotations
Aspect: biological process
Evidence codes: IEA electronic annotation

Genes annotated directly (1):
- CNTN2 (contactin 2): involved in, IEA

Further genes annotated to more specific terms (3):
LRP4, NLGN1, NLGN2

GO term: presynaptic membrane organization
A process which results in the assembly, arrangement of constituent parts, or disassembly of a presynaptic membrane, including any proteins associated with the membrane, but excluding other cellular components. A presynaptic membrane is a specialized area of membrane of the axon terminal that faces the plasma membrane of the neuron or muscle fiber with which the axon terminal establishes a synaptic junction.
Identifier: GO:0097090
Synonyms: pre-synaptic membrane organization; presynaptic membrane organisation
Parent terms: is a membrane organization; part of synapse organization
Child terms with annotated genes: presynaptic membrane assembly (3)
